Set: 11522623-Table1
Species: Homo sapiens
Database: Harmonizome dataset GeneSigDB Published Gene Signatures
Study: PMID:11522623
Link: http://genesigdb.org/genesigdb/signaturedetail.jsp?signatureId=11522623-Table1
Set type: PubMedID
Association: gene-PubMedID associations by PubMedID of publication reporting gene signature
Measurement: association by data aggregation

Genes (75):
- IFITM1 (interferon induced transmembrane protein 1)
- HMG20B (high mobility group 20B)
- LMNA (lamin A/C)
- TGM2 (transglutaminase 2)
- ARFGAP1 (ARF GTPase activating protein 1)
- PCNA (proliferating cell nuclear antigen)
- SCAP (SREBF chaperone)
- CAPN1 (calpain 1)
- ARHGDIA (Rho GDP dissociation inhibitor alpha)
- DOK1 (docking protein 1)
- ALG3 (ALG3 alpha-1,3- mannosyltransferase)
- TPRA1 (transmembrane protein adipocyte associated 1)
- DEPDC5 (DEP domain containing 5, GATOR1 subcomplex subunit)
- PFN1 (profilin 1)
- BCL2L15 (BCL2 like 15)
- HSPE1 (heat shock protein family E (Hsp10) member 1)
- SCN5A (sodium voltage-gated channel alpha subunit 5)
- GNA12 (G protein subunit alpha 12)
- RAB1B (RAB1B, member RAS oncogene family)
- PDAP1 (PDGFA associated protein 1)
- HDAC3 (histone deacetylase 3)
- NOP53 (NOP53 ribosome biogenesis factor)
- LY6E (lymphocyte antigen 6 family member E)
- UBA1 (ubiquitin like modifier activating enzyme 1)
- SF3A1 (splicing factor 3a subunit 1)
- MTA1 (metastasis associated 1)
- RPL39L (ribosomal protein L39 like)
- MAP3K11 (mitogen-activated protein kinase kinase kinase 11)
- CCND1 (cyclin D1)
- CYB5R3 (cytochrome b5 reductase 3)
- SNRNP70 (small nuclear ribonucleoprotein U1 subunit 70)
- PRRC2A (proline rich coiled-coil 2A)
- CTDSPL (CTD small phosphatase like)
- AGRN (agrin)
- BCAP31 (B cell receptor associated protein 31)
- TLE5 (TLE family member 5, transcriptional modulator)
- SELENOW (selenoprotein W)
- ETS1 (ETS proto-oncogene 1, transcription factor)
- ABCC1 (ATP binding cassette subfamily C member 1 (ABCC1 blood group))
- SLC35G6 (solute carrier family 35 member G6)
- SLC35B2 (solute carrier family 35 member B2)
- CD99 (CD99 molecule (Xg blood group))
- ATP6V0A1 (ATPase H+ transporting V0 subunit a1)
- NSMF (NMDA receptor synaptonuclear signaling and neuronal migration factor)
- SORBS3 (sorbin and SH3 domain containing 3)
- PKP3 (plakophilin 3)
- SEC61A1 (SEC61 translocon subunit alpha 1)
- GJB1 (gap junction protein beta 1)
- TELO2 (telomere maintenance 2)
- FLOT2 (flotillin 2)
- SYK (spleen associated tyrosine kinase)
- SLC1A5 (solute carrier family 1 member 5)
- FBRS (fibrosin)
- IGF2 (insulin like growth factor 2)
- HDGF (heparin binding growth factor)
- S100A3 (S100 calcium binding protein A3)
- L1CAM (L1 cell adhesion molecule)
- MMP14 (matrix metallopeptidase 14)
- MPZL2 (myelin protein zero like 2)
- KRT7 (keratin 7)
- CALM3 (calmodulin 3)
- ACTN4 (actinin alpha 4)
- ADSS2 (adenylosuccinate synthase 2)
- HNRNPUL1 (heterogeneous nuclear ribonucleoprotein U like 1)
- EIF5A (eukaryotic translation initiation factor 5A)
- ACAP1 (ArfGAP with coiled-coil, ankyrin repeat and PH domains 1)
- HNRNPA0 (heterogeneous nuclear ribonucleoprotein A0)
- ADRA2C (adrenoceptor alpha 2C)
- KRT5 (keratin 5)
- GIPC1 (GIPC PDZ domain containing family member 1)
- PCDH9 (protocadherin 9)
- PRKCSH (PRKCSH beta subunit of glucosidase II)
- CPSF4 (cleavage and polyadenylation specific factor 4)
- IMPDH2 (inosine monophosphate dehydrogenase 2)
- POLR2E (RNA polymerase II, I and III subunit E)
